Organism: Homo sapiens
Source: ChEA3, GTEx co-expression library
Content: the 300 genes whose expression follows the factor's most closely across GTEx samples

Co-expressed genes (300):
TINCR CAMSAP3 CTNNBIP1 IL20RB ADGRF4 SDR42E1 IL20RA TUFT1 CERS3 GJB3 SACK1G PKP1 BNIPL TMPRSS13 KLC3 KRT80 HS3ST6 ZNF750 RAPGEFL1 ACER1 TGM5 CLDN1 NECTIN4 SDR9C7 POF1B
TRIM29 SBSN WFDC5 IRF6 GAN PERP DSC3 JUP KRTDAP RDH12 GATA3 ABCA12 LY6G6C ETV3 THEM5 IFFO2 DSP COL17A1 DMKN CAPNS2 SLC39A2 PLA2G4F VAV3 RAB40C ADGRF2P
TP63 DEGS2 FOXN1 GRHL2 ACVR1B NKPD1 SACK1C EPHX3 EXPH5 NIPAL4 TFAP2A LIPM SGPL1 PPP1R13L PARD6G PKP3 POU2F3 GJB5 TLCD3A ALOXE3 ESRP1 TRIM35 SERPINB5 KCNK7 SERPINA12
SDC1 RNF227 BPIFC EFNA3 EPHB3 DLX5 REEP4 SPPL3 ARHGEF5 LAMB4 ALOX12B C3orf52 RNF39 UNC93A DAPL1 KLK11 IL17RE GJB4 LINC02247 XKRX KDF1 HOPX PGLYRP3 GGT6 DSG1
TET3 CHMP4C CCDC120 RDH13 ANKRD35 AADACL2 RPS6KB2 CASP14 PSAPL1 ANXA9 LAD1 CYP4F22 KRT10 GLTP EVPL PGAP2 IL36R DSC1 SACK1B GPR87 TMEM45A TMEM254 AHNAK2 LGALS7 NIPAL1
CWH43 KRT1 CLEC2A CARD14 LYPD5 DEGS1 ALDH3B2 SACK1F EFNA4 KPLCE KPRP SLC46A2 RARG CBLC SPTLC3 GSDMA KLF5 IL37 SERPINB7 KLK7 LYPD6B EDDM13 BLMH KLK5 ASPRV1
IL36B FAM110A BICD2 TNS4 LINC00640 TFAP2C FLG2 ARHGEF19 TMEM79 ZBTB7B LINC02560 IL18 PLEKHN1 CDC42BPG CDSN LORICRIN SMAD5-AS1 DLX3 IL36RN TMEM134 ACVR2A LYPD3 LGALSL CPA4 LCE2B
PHLDB3 WNT7B LIPK HNRNPA1P33 RORA PGLYRP4 ACAD9 SP6 INAVA NECTIN1 STARD5 HR STK24 LRP4-AS1 KLRF2 CALML5 ELOVL4 NCCRP1 CD1A RALBP1 IDE SLURP1 SPTSSB HOXC13-AS MLIP-IT1
ZNF57 KLF3 CASZ1 SLC61A1 PNPLA1 RHOV LCE1C RAB38 ATP6V1C2 SYT8 OSBPL2 RAB25 TCHP VANGL2 SULT2B1 KRT23 LCE1B CRB3 C2CD4D SACK1H LCE1A CD207 CDHR1 SLC10A6 OVOL1-AS1
FLG KLF4 SERPINB12 TMEM86A CENPP OVOL2 SDR16C5 GRB7 PLA2G4E ABHD12B WDFY2 CLTB MPZL3 C6orf132 LCE2C KRT77 LCE6A SPINT1 IGFL3 ELOVL1 FGFR3 MARK2 IPPK TOP6BL TMEM154
ELL3 PROM2 GAL3ST4 APRT GRHL1 KLK8 SYTL1 NLRP10 LINC00885 ZNF440 MAPK13 LRIT2 SLC12A9-AS1 C19orf33 IMPA2 MLANA STAP2 SH2D3A SLC35F2 GPRIN2 LCE5A LINC00681 WNT4 BAIAP2 COL7A1
SCEL IRX3 PTK6 IQANK1 SERPINB8 ADCK2 IL38 LCE1F IRX4 DGCR2 UGT3A2 DNMBP WNT3 ZNF385A LINC01550 TSNARE1 CDX4 PLA2G2F ARHGEF35 XCR1 LINC01254 TYR CXADR INKA1 ESRP2

Transcription factor: MYCL (MYCL proto-oncogene, bHLH transcription factor)
